morphine
Homo sapiens, DSigDB

Evidence: text mining of abstracts

Genes named with it (171):
- AATF: PMID 24595354, 24422288, 23597304, 23597304, 23438874, 24755308
- ABCA1 (ATP binding cassette subfamily A member 1): PMID 23396226, 20600172, 23026374, 23932892, 22315595, 22177524
- ABCC10: PMID 23134884, 20052463, 22256939, 23613805, 22310382, 22438829
- ACHE: PMID 20671007, 23568714, 24455992, 24249982, 24595354, 22414871
- ACIN1: PMID 22426507, 24905174, 20888871, 24076136, 20043979, 21616978
- ACKR5: PMID 23187120, 23187120, 21087796, 21087796, 20843508, 21193025
- ADCY8: PMID 21958158, 20837544, 22001437, 24622471, 23142605, 22661186
- ADRA1A: PMID 21036245, 22371789, 22089315, 24063433, 22563771
- ALB: PMID 21114222, 23194432, 19812922, 19778170, 23068416, 20102552
- AQP4: PMID 20387009, 20387009, 22907296, 22907296, 23051665, 23051665
- ARC: PMID 21549764, 21549764, 22933785, 20067813, 23347952, 21050175
- ARCN1: PMID 22958591, 22530119, 20407376, 23200580, 23597092, 20218209
- ARSA: PMID 20522355, 21907058, 21857276, 24725473, 22656677, 24842178
- ARTN: PMID 22225825, 20204153, 20204153, 24399412, 20826137
- ATP8A2: PMID 21340430, 20600547, 20553911, 24158495, 24528483
- AURKB: PMID 22363980, 21356274, 21518774, 20438769, 24614324, 23159543
- AWAT2: PMID 23558369, 23368980, 21116189, 20848698, 24604567, 22738802
- B3GAT1: PMID 21340476, 23821385, 22392530, 22531488, 23860305, 23031399
- BBS9: PMID 21796929, 21391490, 23507688, 21800548, 23890653, 23712947
- BCL2: PMID 22864979, 24906198, 24096212, 24096212, 19936637, 19936637
- BDNF-AS: PMID 22864979, 23279128, 21872672, 22410736, 23224818, 23269899
- BORA: PMID 21821912, 22963928, 24061447, 20333365, 21256431, 24588296
- CACNA1S: PMID 22422486, 22422486, 21118686, 22472107, 22803321, 20661350
- CALCA: PMID 24468549, 23570731, 20568289, 21291882, 20804799, 23211530
- CASP3: PMID 23499314, 22864979, 21774217, 19936637, 19936637, 20600172
- CCK: PMID 21309946, 20547453, 20931328, 21129424, 22682150, 22848639
- CCL5: PMID 23968971, 21569838, 20578038, 21425908, 21425908
- CCR5: PMID 22354464, 22354464, 22591368, 23751259, 22101471, 20578038
- CD4: PMID 21967810, 22527633, 21735315, 21431470, 24755130
- CD52: PMID 24954075, 24285447, 21209613, 22993050, 24597211, 24361360
- CD6 (CD6 molecule): PMID 24605738, 24927934, 21040378, 23257888, 21332999, 21992249
- CDK5: PMID 23153991, 23153991, 22466129, 22466129, 22285390, 22537847
- CDT1: PMID 21112214, 24705903, 24705903, 23508590, 21241325, 21241325
- CFB: PMID 23625317, 20485147, 22824858, 23570259, 23403246, 24124482
- CNR1: PMID 21262265, 21373789, 22521830, 23523958, 23911834, 24721524
- CNR2: PMID 22130134, 22285397, 22542245, 24247477, 21610490, 21440630
- COMT: PMID 20150871, 20617305, 20617305, 20522968, 24564042, 22430884
- CPP: PMID 21710342, 22465169, 24558878, 22004988, 23117039, 20924561
- CSF2: PMID 22259717, 23143893, 21093704, 21431470, 20648202, 20478329
- CSF3: PMID 24808681, 23264664, 21236293, 23557674, 23557674, 23031399
- CX3CL1: PMID 22093090, 22093090, 20974247, 24415274, 23528997
- CXCL12: PMID 21193025, 21112161, 21112161, 20974247, 24401274, 24401274
- CYGB: PMID 20697607, 23298831, 20139973, 22899355, 23511694, 21743374
- CYP2B6: PMID 23298831, 20139973, 24956251, 20926616, 19817679, 22527754
- CYP2C8: PMID 22497725, 22569351, 21140323, 23922249, 24458010, 24458010
- CYREN: PMID 23723095, 20093569, 22470714, 21409544, 19672611, 24204657
- CYSLTR2: PMID 23977258, 20647394, 23760268, 21741448, 22378794, 21654736
- DDR2: PMID 22871918, 22529478, 24293842, 24388890, 24949570, 21531632
- DECR1: PMID 21169353, 20637262, 20849923, 22159121, 21483469, 23666425
- DLD: PMID 25021289, 21788846, 22791468, 22289619, 23868701, 22999971
- EDN1 (endothelin 1): PMID 22804692, 21109757, 21109757, 21315802, 21315802
- EGFR: PMID 23142605, 20181021, 23308242, 24304333, 22003224
- EPHB2: PMID 24292370, 20457614, 20889977, 22776695, 22715022, 20483033
- F9: PMID 21945298, 23560603, 23290539, 23290539, 23707980
- FAAH (fatty acid amide hydrolase): PMID 20643159, 22514333, 21763761, 20477753, 24247477, 21719468
- FLVCR1: PMID 24527503, 23123039, 24815968, 21441549, 22914044, 20517827
- FOXC1: PMID 23549327, 21170658, 22796048, 20970925, 22803321, 21382419
- GALR1: PMID 23831348, 24146862, 23387435, 21969124, 21796100, 21796100
- GCH1: PMID 22396106, 23269899, 22659588, 23216547, 22186082, 21530574
- GFAP: PMID 22734384, 22281280, 23399922, 20534852, 22996731, 20573450
- GINS1: PMID 22987672, 21185688, 21704474, 21942588, 23648056, 23493578
- GNE: PMID 20460762, 19995896, 19837149, 22523418, 23223096, 20709454
- GPX1: PMID 22707825, 23033987, 21611853, 23470902, 22419937, 20552271
- GRIA1: PMID 21175880, 22072679, 23396226, 19956087, 23345231, 20159947
- GRIN2A: PMID 23448475, 21946116, 21490086, 23113297, 24147079
- GRIN2B: PMID 21152977, 24403152, 21601998, 23373221, 23113297, 22713680
- GRK2: PMID 20008489, 24376730, 23430162, 21602922, 21292762, 22725608
- GRM2: PMID 21175880, 20631691, 22933785, 23345231, 23564315, 21490086
- GRM5: PMID 22429573, 22429573, 24296320, 22129842, 22129842, 24041921
- GYPE: PMID 20071451, 24459244, 23281118, 21735820, 21735820, 23277092
- HBB: PMID 22974220, 21993319, 22891728, 22849958, 21748512, 22951179
- HCRTR1: PMID 20034477, 20034477, 23010422, 23010422, 24970749, 22590628
- HINT1: PMID 21153910, 21153910, 20514075, 23499699, 23499699, 21235400
- HLP: PMID 19817679, 22081534, 22352453, 22676443, 23879227, 20932495
- HMOX1 (heme oxygenase 1): PMID 24573601, 22745352, 24846012, 24928142, 23483201, 23991079
- HPD: PMID 21220103, 23215787, 23106126, 24564656, 24528483
- HSPA4 (heat shock protein family A (Hsp70) member 4): PMID 20519062, 24508522, 23229517, 22285390, 24685564, 24280010
- HSPB2 (heat shock protein family B (small) member 2): PMID 21530534, 21530534, 22647273, 25012590, 23056601, 24490859
- HTR2A: PMID 24726581, 24726581, 24831566, 23598399, 24361360, 21398039
- HTR3A: PMID 20637741, 21368652, 24285447, 21740409, 24018429, 24887968
- HTR4: PMID 21402471, 21778664, 21778664, 19555163, 24900506, 22696579
- IGLL2P: PMID 23030834, 20615594, 24027413, 22990064, 22738802, 24435188
- IL10: PMID 22159099, 24247277, 24247277, 19799935, 19799935, 20202139
- IL1B (interleukin 1 beta): PMID 19799935, 19919635, 20174568, 22439811, 23164507, 20615556
- IL2: PMID 21747891, 23313332, 22160839, 23295713, 22932814, 22932814
- IL27: PMID 21826405, 19995896, 21245149, 23295713, 22199331
- IL4: PMID 20440572, 22160839, 22542245, 23965172, 22164245, 22164245
- IL6: PMID 21635200, 21625842, 21625842, 22849958, 20202139, 21624390
- INS (insulin): PMID 21725231, 22856498, 22434330, 24810765, 20334911, 24074415
- IRF6: PMID 20230568, 21087796, 20390371, 22724875, 23756365, 23083095
- ISYNA1: PMID 22694732, 22546233, 21486477, 21486477, 22493895, 21878740
- ITIH4: PMID 21748284, 24949623, 21900165, 22591361, 20121167, 22101471
- KCNJ6: PMID 23040084, 20926668, 24946391, 25069259, 20220551, 20220551
- KNG1: PMID 20636777, 21569593, 21057739, 20950328, 22635074, 23238472
- KRT6B: PMID 21740584, 21372544, 24814741, 23828374, 21539704
- LDHA: PMID 22093901, 23224818, 20737150, 23977451, 19778170, 24995110
- LY96 (lymphocyte antigen 96): PMID 22474354, 24089500, 22902431, 20178837, 22898544, 22898544
- MAPK3: PMID 21088039, 22218090, 22129596, 21356274, 21215783, 21530534
- MMP2: PMID 20127122, 22059930, 21555368, 20563853, 20519536
- MMP9: PMID 22445883, 22445883, 22059930, 22439811, 22439811, 24134439
- MPO: PMID 23564315, 21258868, 20942867, 20813097, 23223096, 20600830
- MTG1: PMID 21402471, 22575074, 22194444, 24376730, 23430162, 21163334
- MTR: PMID 21682289, 22130134, 20950675, 23551991, 20671392, 20547213
- NDOR1: PMID 22531378, 24403152, 22863572, 21712708, 20543469, 22040728
- NFKB2: PMID 21130118, 21931991, 20813675, 20691540, 23590939, 20605582
- NGF: PMID 22871918, 22915527, 21886595, 24863039, 22827868, 23031399
- NHS: PMID 21678975, 24653339, 24645031, 22589703, 21533716
- NONO: PMID 22423101, 22421510, 20034477, 22995645, 23583715, 20667500
- NR3C1 (nuclear receptor subfamily 3 group C member 1): PMID 23800381, 24508237, 20554270, 24999830, 24999830, 21756801
- OAT: PMID 23641742, 20869974, 24468308, 23202533, 21983416, 21914447
- OPRD1: PMID 22526530, 22526530, 22526530, 20096291, 20096291, 23072578
- OPRK1: PMID 21041644, 23072578, 19997907, 21420495, 22061798, 20980951
- OPRL1: PMID 23240906, 20032820, 21863064, 21594658, 21050175
- OPRM1 (opioid receptor mu 1): PMID 21656686, 22374262, 20668208, 22260873, 21996495, 23839282
- OPTN: PMID 20204237, 22666564, 23206461, 25054390, 24074576, 24648573
- P2RY2 (purinergic receptor P2Y2): PMID 20534852, 20573450, 21942973, 22544464, 24158495, 24158495
- PARP3: PMID 20573450, 22362187, 20493931, 24035921, 23223118
- PDYN: PMID 21167242, 22205946, 19997907, 24867890, 20651230, 24008352
- PENK: PMID 23300784, 21796661, 19997907, 21983967, 22521859, 24867890
- PGAP1: PMID 20514952, 21644105, 22823071, 25016507, 22374377, 23257888
- PHETA1: PMID 21656308, 22337784, 23297783, 21586652, 24841769, 21775073
- PI3: PMID 21186029, 20810225, 22900503, 22900503, 20209571
- PITX2: PMID 24990928, 22056472, 23347952, 23347952, 20043004, 19914603
- PLAU: PMID 21886595, 24399412, 25057203, 19995896, 21245149, 23528997
- PLXNA3: PMID 22383926, 24725180, 24401581, 23379572, 21955830, 21689995
- PNOC: PMID 21095077, 23715695, 23551991, 24761755, 24488603, 23197645
- POLD4: PMID 22004988, 21130118, 24614324, 20804799, 20857334, 20616349
- POMC: PMID 20226840, 23707482, 23707482, 20349045, 21947312, 22205946
- PPIG: PMID 20642251, 23623752, 23541724, 20932495, 24237812
- PPT1: PMID 22724132, 24861561, 22913923, 20217335, 20217335, 23831426
- PR@: PMID 22364286, 24753779, 21864121, 23109701, 23475406
- PRDX1: PMID 21167242, 24161274, 24089500, 23395474, 23485395
- PRDX2: PMID 19282422, 23171436, 23412114, 21215783, 22000021, 20709454
- PRF1: PMID 24631726, 22580287, 20163878, 22100511, 20599386
- PRRT2: PMID 22860055, 23171436, 22491351, 21449911, 24553404, 20568289
- PRSS3: PMID 23825488, 23076339, 22256939, 24074415, 20846557, 23581651
- PTK2B: PMID 21496424, 19758790, 20147620, 21143761, 22003224
- REG3A: PMID 21691202, 21691202, 23185589, 20924561, 20727387, 20727387
- RHOD: PMID 23260628, 23303573, 24431385, 22024157, 24564656
- RNASEH2A: PMID 21730055, 23485395, 22258905, 22258905, 22537847
- RPS19: PMID 20013116, 23238466, 23619165, 22804800, 19958391, 19997907
- SGSM3: PMID 21600884, 19758790, 20857334, 21559519, 20650046, 23792280
- SHBG: PMID 22587944, 21406242, 22996731, 23096509, 23928652
- SIL1: PMID 23331508, 20859312, 22515135, 22515135, 21937837, 22809652
- SLC1A2: PMID 20387009, 23051665, 23054634, 20004063, 23503685, 21490086
- SLC22A1: PMID 23859569, 23835420, 23922447, 23922447, 23922447
- SLC25A20: PMID 21194259, 23499959, 23994230, 24567946, 24379975, 20888400
- SLC6A3: PMID 22114279, 20403365, 22985511, 22985511, 24905174, 20043979
- SOD1: PMID 21921553, 20869331, 20565331, 21644273, 23666425
- SPRR2A (small proline rich protein 2A): PMID 23558369, 21436292, 22240615, 22026451, 22205542
- SSTR4: PMID 24438367, 22000021, 24308893, 23826298, 23826298, 23826298
- ST3GAL4: PMID 22293693, 21481170, 23545208, 21878740, 23238483, 24911074
- ST6GALNAC4: PMID 24196027, 20672973, 24074576, 23943466, 22359571, 24401274
- STAT3 (signal transducer and activator of transcription 3): PMID 24184145, 24184145, 23820675, 20304807, 22745352, 24841769
- TACR2: PMID 21465240, 21465240, 21340469, 23702354, 21968930, 22591369
- TAOK1: PMID 21130118, 23422506, 24732776, 20613782, 20613782, 22915067
- TBCA: PMID 23796238, 22466129, 24553404, 21277888, 23664655
- TCP1 (t-complex 1): PMID 21710342, 23644184, 23788193, 23989451, 22161403
- TLR2: PMID 21130144, 21130144, 21544008, 19914204, 19914204, 22937165
- TLR4: PMID 23325235, 23325235, 22474354, 22474354, 21544008, 21447380
- TLR9: PMID 20174568, 20174568, 21559519, 21559519, 21425908
- TMED2: PMID 21933545, 24949623, 22965853, 22865725, 22359571, 25013451
- TNF: PMID 22919361, 21087796, 21418155, 22285397, 19919635, 21169794
- TP53: PMID 21051157, 20163878, 24469921, 19765550, 23541491
- TP53INP2: PMID 24709907, 23183627, 22466123, 21220103, 21600884, 23016952
- TRPA1: PMID 21371525, 23037317, 23220749, 23956775, 22466125, 21315802
- TSPAN1: PMID 20462211, 21857017, 21129446, 24965165, 20346966, 24098676
- UGT2B7: PMID 23887364, 20071451, 23887362, 19817679, 24459244, 23748253
- USO1: PMID 23548879, 21516870, 21656308, 20857334, 20726836
- VTRNA1-1: PMID 22189556, 23688027, 24850983, 22915527, 23037317, 23880531
- WASF2: PMID 24027413, 24494104, 24249982, 24281276, 22290747, 23130898
